cardiac muscle cell differentiation
Gallus gallus, Gene Ontology annotations

The process in which a cardiac muscle precursor cell acquires specialized features of a cardiac muscle cell. Cardiac muscle cells are striated muscle cells that are responsible for heart contraction.

Identifier: GO:0055007
Synonyms: cardiomyocyte differentiation
Parent terms: is a cardiocyte differentiation; is a striated muscle cell differentiation; part of cardiac muscle tissue development
Child terms with annotated genes: atrial cardiac muscle cell differentiation (2); ventricular cardiac muscle cell differentiation (3); cardiac muscle cell development (28); cardiac pacemaker cell differentiation (6); cardiac muscle cell fate commitment (3); His-Purkinje system cell differentiation (2)
Aspect: biological process
Evidence codes: IBA biological aspect of ancestor; IEA electronic annotation

Genes annotated directly (1):
- MYOCD (myocardin): involved in, IBA

Genes annotated directly: involved in, IEA (7):
- SIK1 (salt inducible kinase 1)
- ASB2 (ankyrin repeat and SOCS box containing 2)
- GREM1 (gremlin 1, DAN family BMP antagonist)
- TBX5 (T-box 5)
- NKX2-5 (NK2 homeobox 5)
- BMP4 (bone morphogenetic protein 4)
- BMP2 (bone morphogenetic protein 2)

Further genes annotated to more specific terms (27):
BMP10, P29616, ALPK2, A0A8V0ZUU8, FHOD3, FHL2, TBX3, MAML1, OBSCN, NRAP, TCAP, MYLK, PDGFRB, ACTN2, ATVR1, PROX1, A0A8V1A7R6, CSRP3, BMPR1A, ISL1, MYLK3, MYH11, NEBL, PRICKLE1, ALPK3,
NEB, TBX18
